GO term: tRNA (cytidine-N5)-methyltransferase activity
Species: Caenorhabditis elegans
Database: Gene Ontology annotations
Description: Catalysis of the reaction: a cytidine in tRNA + S-adenosyl-L-methionine = a 5-methylcytidine in tRNA + S-adenosyl-L-homocysteine + H+. This modification can occur on several residues, including cytidine(34), cytidine(40), cytidine(48), and cytidine(49).
Identifier: GO:0016428
Synonyms: tRNA (cytidine-5-)-methyltransferase activity; tRNA (cytosine-5-)-methyltransferase activity
Parent terms: is a tRNA (cytidine) methyltransferase activity
Aspect: molecular function
Evidence codes: IBA biological aspect of ancestor; IEA electronic annotation; IMP mutant phenotype

Genes annotated directly (2):
- nsun-4 (5-cytosine rRNA methyltransferase nsun-4): enables, IMP PMID:33283887
- nsun-2 (Doublecortin domain-containing protein;SAM-dependent MTase RsmB/NOP-type domain-containing protein;tRNA (cytosine(34)-C(5))-methyltransferase): enables, IMP PMID:33283887; IEA; IBA
